# HS 1030

Organism: Homo sapiens
Source: Harmonizome dataset CTD Gene-Chemical Interactions
Set type: chemical
Association: gene-chemical associations by manual literature curation
Measurement: association by literature curation

Genes (9):
CCND1, CDK4, CDK6, E2F1, CDK2, CCNA2, RB1, CDKN1A, CCNE1

Link: http://ctdbase.org/detail.go?type=chem&acc=C403899
